MKL2
Homo sapiens, miEAA, NPInter mature

microRNAs (34):
hsa-miR-4297, hsa-miR-936, hsa-miR-1912-3p, hsa-miR-497-3p, hsa-miR-491-3p, hsa-miR-517b-3p, hsa-miR-30d-3p, hsa-miR-193a-3p, hsa-miR-1182, hsa-miR-346, hsa-miR-369-3p, hsa-miR-30b-3p, hsa-miR-338-3p, hsa-miR-660-5p, hsa-miR-32-3p, hsa-miR-619-3p, hsa-miR-125a-3p, hsa-miR-551b-3p, hsa-miR-3182, hsa-miR-30a-3p, hsa-miR-92b-3p, hsa-miR-1301-3p, hsa-miR-374a-3p, hsa-miR-30c-1-3p, hsa-miR-2054,
hsa-miR-363-3p, hsa-miR-30e-3p, hsa-miR-92a-1-5p, hsa-miR-432-3p, hsa-miR-935, hsa-miR-1284, hsa-miR-154-3p, hsa-miR-25-3p, hsa-miR-367-3p
